GO term: nucleotide-excision repair involved in interstrand cross-link repair
Species: Xenopus tropicalis
Database: Gene Ontology annotations
Description: Any nucleotide-excision repair that is involved in interstrand cross-link repair.
Identifier: GO:1901255
Synonyms: NER involved in ICL repair; NER involved in interstrand cross-link repair; nucleotide-excision repair involved in ICL repair
Parent terms: is a nucleotide-excision repair; part of interstrand cross-link repair
Aspect: biological process
Evidence codes: IBA biological aspect of ancestor

Genes annotated directly (2):
- ercc4 (excision repair cross-complementation group 4): involved in, IBA
- xpa (xeroderma pigmentosum, complementation group A): involved in, IBA
